# ZBTB49 (zinc finger and BTB domain containing 49)

Organism: Homo sapiens
Source: TransmiR v3, ChIP-seq

Level 1: binding at a predicted promoter (7):
hsa-mir-12136 hsa-mir-153-1 hsa-mir-422a hsa-mir-4793 hsa-mir-486-1 hsa-mir-6859-2 hsa-mir-7-3

Level 2: binding at a promoter supported by high-throughput data (2):
hsa-mir-1253, hsa-mir-4485
